Acute myeloid leukemia with t(8;16)(p11;p13) translocation ORPHA:370026
Homo sapiens, Enrichr library Orphanet Augmented 2021

Set type: genes associated with a disease
Resource: http://www.orphadata.org/

Genes (100):
ANKHD1 ARID1A ARID1B ASH1L ATF7IP ATXN7 BAZ2A BICRAL BLTP1 BOD1L1 BPTF BRAF BRD10 BRWD3 CBL CDK12 CDK13 CEP350 CHD2 CREBBP DYRK1A EMSY EP300 EP400 EPC1
EPC2 FAM193A GATAD2B GON4L GPATCH8 HECTD4 HELZ HERC1 HIPK1 HIVEP1 INO80D KANSL1 KAT6A KAT6B KDM2A KDM3B KDM5A KMT2A KMT2C KMT2D KMT2E LRRC37B MARF1 MED13L MIDEAS
MSL2 MYCBP2 NCOA1 NCOA2 NCOA6 NIN NIPBL NR2C2 NSD3 PCF11 PHC3 PHF12 PHF21A POGZ PRDM2 PRRC2C RBM33 RC3H1 RPRD2 SCAF8 SETD1B SETD2 SETX SIK3 SIN3A
SMCHD1 SMG1 SON SPEN SRCAP SRRM2 SSH2 SYNRG SZT2 TAF1 TET2 TET3 TNRC6B TNRC6C UBN2 USF3 USP34 VPS13B WAC WNK1 YLPM1 ZNF236 ZNF407 ZNF592 ZZEF1
